Organism: Aspergillus nidulans FGSC A4
Source: Gene Ontology annotations
Aspect: molecular function
Evidence codes: IBA biological aspect of ancestor

Genes annotated directly (1):
- ANIA_07681: enables, IBA

GO term: RNA polymerase III core binding
Binding to an RNA polymerase III core enzyme, a multisubunit eukaryotic nuclear RNA polymerase typically composed of seventeen subunits.
Identifier: GO:0000994
Parent terms: is a RNA polymerase core enzyme binding
